Set: PMC4718665-pone.0147027.s008.xlsx-Sheet1-Supplemental Table S9 Top 15 Up Or Down Regulated Genes By Time pre-Seroconversion pSN
Species: Homo sapiens
Database: Enrichr library Rummagene signatures
Study: PMC4718665
Set type: gene sets mined from supplementary tables of open-access papers
Resource: https://rummagene.com/

Labelled up (24):
- STAT1 (signal transducer and activator of transcription 1)
- USP18 (ubiquitin specific peptidase 18)
- TDRD7 (tudor domain containing 7)
- SLC22A15 (solute carrier family 22 member 15)
- EPSTI1 (epithelial stromal interaction 1)
- AOX1 (aldehyde oxidase 1)
- PARP12 (poly(ADP-ribose) polymerase family member 12)
- ARHGAP22 (Rho GTPase activating protein 22)
- DACH1 (dachshund family transcription factor 1)
- IL1R1 (interleukin 1 receptor type 1)
- PLAUR (plasminogen activator, urokinase receptor)
- MNDA (myeloid cell nuclear differentiation antigen)
- RPL4 (ribosomal protein L4)
- PLAC8 (placenta associated 8)
- ATP8B4 (ATPase phospholipid transporting 8B4 (putative))
- DGKG (diacylglycerol kinase gamma)
- PYHIN1 (pyrin and HIN domain family member 1)
- CD274 (CD274 molecule)
- PKIB (cAMP-dependent protein kinase inhibitor beta)
- USP41P (ubiquitin specific peptidase 41, pseudogene)
- GBP5 (guanylate binding protein 5)
- ALOX15 (arachidonate 15-lipoxygenase)
- NHSL2 (NHS like 2)
- TNFSF10 (TNF superfamily member 10)
